DIBENZOYLMETHANE
Homo sapiens, DGIdb

Targets (4):
- SMN1 (survival of motor neuron 1, telomeric): DTC
- NFE2L2 (NFE2 like bZIP transcription factor 2): DTC
- AR (androgen receptor): DTC
- SMN2 (survival of motor neuron 2, centromeric): DTC
